Organism: Homo sapiens
Source: DoRothEA, low-confidence levels D and E
Confidence scale: A (highest, curated) to E (lowest, predicted from motifs or co-expression)

Confidence E, positive mode of regulation (71):
ZNF775, SERPINB8, HOXA3, HOXA5, HOXB5, ASPA, FEZ1, SNRPN, PSMD7, SELENOW, KCNN3, ARFGEF2, SEMA4F, SMIM10, BTN3A3, HOXB3, ABCA10, RXRG, GNG11, HOXD8, MGARP, RFTN2, NR2F2, SKAP2, FEN1,
PTOV1, AGFG1, SGPP2, E2F3, FBXO17, FOXO6, CDO1, HOXB8, PGM5, ARHGEF25, TXLNB, HOXB2, GUCY1B1, CMTM5, HOXA2, HOXA6, SLC16A4, TMEM35A, CCNYL1, SLC25A44, TMOD2, RARG, TH, CC2D2A, HSPB2,
ZBED8, TIE1, MEOX2, HOXD9, MIB2, HOXB4, NAALADL1, RRAS, STPG1, CDKN2C, FXYD6, JAM2, LTBP4, BZW2, FAM149B1, DDX54, HOXB7, GUCY1A1, MOB2, PPT2, REEP2

Transcription factor: HOXA4 (homeobox A4)
